Organism: Canis lupus familiaris
Source: Gene Ontology annotations
Aspect: biological process
Evidence codes: IEA electronic annotation

Genes annotated directly: involved in, IEA (5):
CTNNB1, WNT2, LMX1A, WNT1, WNT5A

GO term: midbrain dopaminergic neuron differentiation
The process in which a relatively unspecialized cell acquires the specialized features of a midbrain dopaminergic neuron.
Identifier: GO:1904948
Synonyms: DA neurogenesis from midbrain floor plate; mDA neuron differentiation; midbrain DA neurogenesis; midbrain dopaminergic neuron production
Parent terms: is a central nervous system neuron differentiation; is a dopaminergic neuron differentiation; part of midbrain development
